Organism: Homo sapiens
Source: Enrichr library GeDiPNet 2023
Set type: genes associated with a disease
Resource: http://gedipnet.bicnirrh.res.in/

Genes (28):
- NDUFA9 (NADH:ubiquinone oxidoreductase subunit A9)
- COXFA4 (cytochrome c oxidase associated subunit FA4)
- NDUFA10 (NADH:ubiquinone oxidoreductase subunit A10)
- NDUFAF5 (NADH:ubiquinone oxidoreductase complex assembly factor 5)
- NDUFAF2 (NADH:ubiquinone oxidoreductase complex assembly factor 2)
- NDUFA2 (NADH:ubiquinone oxidoreductase subunit A2)
- NDUFS1 (NADH:ubiquinone oxidoreductase core subunit S1)
- NDUFS2 (NADH:ubiquinone oxidoreductase core subunit S2)
- NDUFAF6 (NADH:ubiquinone oxidoreductase complex assembly factor 6)
- PDHA1 (pyruvate dehydrogenase E1 subunit alpha 1)
- ECHS1 (enoyl-CoA hydratase, short chain 1)
- TACO1 (translational activator of cytochrome c oxidase I)
- NDUFV1 (NADH:ubiquinone oxidoreductase core subunit V1)
- LIPT1 (lipoyltransferase 1)
- FOXRED1 (FAD dependent oxidoreductase domain containing 1)
- SDHA (succinate dehydrogenase complex flavoprotein subunit A)
- NDUFS7 (NADH:ubiquinone oxidoreductase core subunit S7)
- MTFMT (mitochondrial methionyl-tRNA formyltransferase)
- COX15 (cytochrome c oxidase assembly factor COX15)
- NDUFS3 (NADH:ubiquinone oxidoreductase core subunit S3)
- NDUFV2 (NADH:ubiquinone oxidoreductase core subunit V2)
- PET100 (PET100 cytochrome c oxidase chaperone)
- NDUFS8 (NADH:ubiquinone oxidoreductase core subunit S8)
- NDUFA12 (NADH:ubiquinone oxidoreductase subunit A12)
- SLC19A3 (solute carrier family 19 member 3)
- SURF1 (SURF1 cytochrome c oxidase assembly factor)
- NDUFA13 (NADH:ubiquinone oxidoreductase subunit A13)
- NDUFS4 (NADH:ubiquinone oxidoreductase subunit S4)

Gene set: Leigh Syndrome With Leukodystrophy
